GO term: nuclear pore outer ring
Species: Homo sapiens
Database: Gene Ontology annotations
Description: A subcomplex of the nuclear pore complex (NPC) that forms the outer rings of the core scaffold, a lattice-like structure that gives the NPC its shape and strength. In S. cerevisiae, the two outer rings each contain multiple copies of the following proteins: Nup133p, Nup120p, Nup145Cp, Nup85p, Nup84p, Seh1p, and Sec13p. In vertebrates, the two outer rings each contain multiple copies of the following proteins: Nup133, Nup160, Nup96, Nup75, Nup107, Seh1, Sec13, Nup43, Nup37, and ALADIN. Components are arranged in 8-fold symmetrical 'spokes' around the central transport channel. A single 'spoke', can be isolated and is sometimes referred to as the Nup84 complex (S. cerevisiae) or the Nup107-160 complex (vertebrates).
Identifier: GO:0031080
Synonyms: Nup107-120 complex; Nup107-160 complex; Nup84 complex
Parent terms: is a nuclear protein-containing complex; part of nuclear pore
Aspect: cellular component
Evidence codes: IBA biological aspect of ancestor; IDA direct assay; IEA electronic annotation; NAS non-traceable author statement

Genes annotated directly (10):
- NUP98 (nucleoporin 98 and 96 precursor): part of, NAS PMID:15146057; IDA PMID:17360435
- NUP133 (nucleoporin 133): part of, IDA PMID:15146057; IDA PMID:17360435; NAS PMID:17363900; IBA
- SEC13 (SEC13 homolog, nuclear pore and COPII component): part of, NAS PMID:15146057; IDA PMID:17360435; IBA
- AHCTF1 (AT-hook containing transcription factor 1): colocalizes with, IDA PMID:17098863
- NUP107 (nucleoporin 107): part of, NAS PMID:15146057; IDA PMID:17360435; NAS PMID:17363900; IBA
- NUP43 (nucleoporin 43): part of, NAS PMID:15146057; IDA PMID:17360435; NAS PMID:17363900; IBA
- NUP37 (nucleoporin 37): part of, IDA PMID:15146057; IDA PMID:17360435; NAS PMID:17363900; IEA; 1 more
- NUP85 (nucleoporin 85): part of, IDA PMID:15146057; IDA PMID:17360435; NAS PMID:17363900; IBA
- SEH1L (SEH1 like nucleoporin): part of, NAS PMID:15146057; IDA PMID:17360435; NAS PMID:17363900; IBA
- NUP160 (nucleoporin 160): part of, NAS PMID:15146057; IDA PMID:17360435; NAS PMID:17363900
